Organism: Homo sapiens
Source: Alliance of Genome Resources disease annotations
Evidence codes: IAGP association of genotype and phenotype

Associated genes (1):
- FGFR3 (fibroblast growth factor receptor 3): implicated, IAGP

Disease: lacrimoauriculodentodigital syndrome 2
A LADD syndrome that has material basis in heterozygous mutation in the tyrosine kinase domain of the FGFR3 gene on chromosome 4p16 and that is mainly affecting lacrimal glands and ducts, salivary glands and ducts, ears, teeth, and distal limb segments.
Identifier: DOID:0081371
Synonyms: Lacrimo-auriculo-dento-digital syndrome 2; LADD2; LADD Syndrome 2
Parent terms: is a autosomal dominant disease; is a LADD syndrome
